M1 macrophage, Liver, Hepatocellular Cancer
Homo sapiens, CellMarker 2.0

Cell Ontology: CL:0000863
Papers: ncRNAs-mediated high expression of SEMA3F correlates with poor prognosis and tumor immune infiltration of hepatocellular carcinoma. Molecular therapy. Nucleic acids 2021 (PMID 34026328)
Tissue: Liver
Condition: Hepatocellular Cancer

Marker genes (3):
- PTGS2 (prostaglandin-endoperoxide synthase 2): experiment (PMID 34026328)
- NOS2 (nitric oxide synthase 2): experiment (PMID 34026328)
- IRF5 (interferon regulatory factor 5): experiment (PMID 34026328)
